NFIA (nuclear factor I A)
Homo sapiens, TransmiR v3, literature

Repressed microRNAs (1):
- hsa-mir-223: feedback loop; PMID 10831836, 16325577
